microRNA set: ncRNA processing
Species: Mus musculus
Database: miEAA, miRPathDB GO Biological process mature

microRNAs (3):
mmu-miR-206-3p, mmu-miR-222-3p, mmu-miR-874-3p
